# potassium ion transport (GO:0006813)

Organism: Caenorhabditis elegans
Source: WormEnrichr library GO Biological Process GeneRIF
Set type: genes linked to the term through PubMed papers that mention both

Genes (9):
abts-1, egl-19, kcc-2, lgc-55, slo-1, slo-2, unc-1, unc-2, unc-24
